Organism: Schizosaccharomyces pombe
Source: Gene Ontology annotations
Aspect: molecular function
Evidence codes: IEA electronic annotation; ISS sequence or structural similarity

Genes annotated directly (1):
- ptf1 (phosphoric monoester hydrolase): enables, ISS; IEA

GO term: sn-glycerol 1-phosphatase activity
Catalysis of the reaction: H2O + sn-glycerol 1-phosphate = glycerol + phosphate.
Identifier: GO:0000121
Parent terms: is a phosphatase activity
